Organism: Homo sapiens
Source: Enrichr library Azimuth 2023
Set type: marker genes of a cell type
Resource: https://azimuth.hubmapconsortium.org/

Genes (9):
- ABO (ABO, alpha 1-3-N-acetylgalactosaminyltransferase and alpha 1-3-galactosyltransferase)
- ADAMTSL1 (ADAMTS like 1)
- DCHS2 (dachsous cadherin-related 2)
- ERBB4 (erb-b2 receptor tyrosine kinase 4)
- IL4R (interleukin 4 receptor)
- PRKD1 (protein kinase D1)
- ROBO2 (roundabout guidance receptor 2)
- SH2D1B (SH2 domain containing 1B)
- ZNF804B (zinc finger protein 804B)

Set: Motor Cortex-cross-species cluster-Layer 6 Glutamatergic Neuron, Corticothalamic-Projecting 2
